Organism: Mus musculus
Source: miEAA, miRTarBase mature

microRNAs (3):
mmu-miR-181a-5p, mmu-miR-30e-5p, mmu-miR-9-5p

microRNA set: AK010878
